CTD Gene-Chemical Interactions
Organism: Homo sapiens
Source: Harmonizome
Chemical-gene interactions curated from literature

drospirenone and ethinyl estradiol combination: F2
ioxitalamic acid: REN
Vascular Endothelial Growth Factors: BCL2
hydroxyoctadecadienoic acid: ALOX15
N-(1-Acetyl-2,3-dihydro-1H-indol-6-yl)-3-(3-cyano-phenyl)-N-(1-(2-cyclopentyl-ethyl)-piperidin-4yl)acrylamide: NPY2R
2-hydroxypropyl-beta-cyclodextrin: AHR, CYP1A1, KCNH2
gyrophoric acid: BAX, BCL2, BCL2L1, CASP3, TP53
2-cyano-3,12-dioxoolean-1,9-dien-28-oic acid: HMOX1, NOS2, NQO1
4-(3-(4-(4-fluoro-phenyl)-3,6-dihydro-2H-pyridin-1-yl)-2-hydroxy-propoxy)-benzamide: GRIN2B
2-methyl-3-(2-((4-nitrooxybutyloxy)carbonyl)vinyl)phenyl ursodeoxycholic acid ester: CASP3, CASP8, CASP9, IFNG, IL18, IL1B
6-(N-(7-nitro-2,1,3-benzoxadiazol-4-yl)amino)hexanoyl-glucosylceramide: ABCB1
phosphatidylinositol dimannoside: IL6, TLR4
  A glycosylphosphatidylinositol having two D-mannosyl groups as the glycosyl moieties; obtained via extraction of the cell wall of Mycobacterium bovis. (Chemical Entities of Biological Interest Ontology, CHEBI_60484)
Phosphatidylinositol Phosphates: KCNJ4
  Any member of the phosphoinositide family of compounds, of which seven occur naturally. (Chemical Entities of Biological Interest Ontology, CHEBI_28765)
3-O-caffeoyl-1-methylquinic acid: HMOX1, MAPK1, MAPK3, MAPK8, MAPK9, NFE2L2
Pyridoxamine: PTGS2, SPHK1, TNF
  A monohydroxypyridine that is pyridine substituted by a hydroxy group at position 3, an aminomethyl group at position 4, a hydroxymethyl group at position 5 and a methyl group at position 2. (Chemical Entities of Biological Interest Ontology, CHEBI_16410)
7,14-dihydroxydocosa-4,8,10,12,16,19-hexaenoic acid: TRPV1
acrylic acid: IL4
  A alpha,beta-unsaturated monocarboxylic acid that is ethene substituted by a carboxy group. (Chemical Entities of Biological Interest Ontology, CHEBI_18308)
anthranilic acid: AKR1C1, IFNG, IL12A, IL12B, IL18, MAP2K1
  An aminobenzoic acid that is benzoic acid having a single amino substituent located at position 2. It is a metabolite produced in L-tryptophan-kynurenine pathway in the central nervous system. (Chemical Entities of Biological Interest Ontology, CHEBI_30754)
N-(1-((4-(2-(((2,4-dichlorophenyl)sulfonyl)amino)-3-hydroxypropanoyl)-1-piperazinyl)carbonyl)-3-methylbutyl)-1-benzothiophene-2-carboxamide: TRPV4
Saccharin: CA3, GNAT3, PPARA, TAS1R3, TRPV1
  A 1,2-benzisothiazole having a keto-group at the 3-position and two oxo substituents at the 1-position. It is used as an artificial sweetening agent. (Chemical Entities of Biological Interest Ontology, CHEBI_32111)
angiotensin III, Ile(7)-: AGT
11-oxoeicosatetraenoic acid: HPGD
7-amino-4-chloromethylcoumarin: GSTT1, GSTT2
3-(4-(1,2-diphenylbut-1-enyl)phenyl)acrylic acid: CCND1, ESR1
1-((4-cyano-4-pyridin-2-ylpiperidin-1-yl)methyl)-4-oxo-4H-quinolizine-3-carboxylic acid: CHRM1
1-(2-((1-ethoxycarbonyloxyethoxycarbonylmethyl)carbamoyl)-3-phenylpropyldisulfanylmethyl)-3-methylsulfanylpropylamine: PDYN, PENK, POMC
N-((4-(5,9-diethoxy-6-oxo-6,8-dihydro-7H-pyrrolo(3,4-g)quinolin-7-yl)-3-methylbenzyl)sulfonyl)-2-(2-methoxyphenyl)acetamide: PTGER4
chromium nicotinic acid complex: CCL2, CXCL8, IL6, TNF
adenosine 5'-methylenediphosphate: ADORA1, ADORA2A, ADORA3, NT5E
  A nucleoside diphosphate analogue that has formula C11H17N5O9P2. (Chemical Entities of Biological Interest Ontology, CHEBI_40730)
7-(3-(cyclohexylmethyl)ureido)-3-(1-methyl-1H-pyrrolo(2,3-b)pyridin-3-yl)quinoxalin-2(1H)-one: PDGFB, PDGFRB
